Bejel
Homo sapiens, Harmonizome dataset DISEASES Text-mining Gene-Disease Association Evidence Scores 2025

Set type: disease
Association: gene-disease associations from automated text-mining of biomedical literature
Measurement: association by text-mining

Genes (25):
- TPR (translocated promoter region, nuclear basket protein)
- EPB41L3 (erythrocyte membrane protein band 4.1 like 3)
- MPPE1 (metallophosphoesterase 1)
- PRCC (proline rich mitotic checkpoint control factor)
- GALNT5 (polypeptide N-acetylgalactosaminyltransferase 5)
- PARP15 (poly(ADP-ribose) polymerase family member 15)
- GCNT3 (glucosaminyl (N-acetyl) transferase 3, mucin type)
- B3GNT3 (UDP-GlcNAc:betaGal beta-1,3-N-acetylglucosaminyltransferase 3)
- IDNK (IDNK gluconokinase)
- POLA1 (DNA polymerase alpha 1, catalytic subunit)
- DUXA (double homeobox A)
- RPSA (ribosomal protein SA)
- HSPE1 (heat shock protein family E (Hsp10) member 1)
- AASDHPPT (aminoadipate-semialdehyde dehydrogenase-phosphopantetheinyl transferase)
- GATB (glutamyl-tRNA amidotransferase subunit B)
- ZSWIM2 (zinc finger SWIM-type containing 2)
- ELAC1 (elaC ribonuclease Z 1)
- TPRG1 (tumor protein p63 regulated 1)
- LAMB2 (laminin subunit beta 2)
- YBX3 (Y-box binding protein 3)
- GALNT18 (polypeptide N-acetylgalactosaminyltransferase 18)
- NLRP14 (NLR family pyrin domain containing 14)
- FN1 (fibronectin 1)
- UXT (ubiquitously expressed prefoldin like chaperone)
- VARS2 (valyl-tRNA synthetase 2, mitochondrial)
